Kinase: CDK1 (cyclin dependent kinase 1)
Species: Homo sapiens
Database: KEA3, prePPI library
Content: binding partners predicted by PrePPI

Interacting proteins (2411):
RNF7, CCNG1, RACGAP1, NDE1, CDKN1C, NUP50, DRD2, UACA, RARA, EHMT2, DBH, HSPA4L, CIP2A, SRSF5, DCLK1, BIRC6, POLE2, BIRC5, TXN, ERCC8, TRIP6, FANCD2, RRM2B, TK1, ERLIN1,
CORO1C, RANBP2, CENPE, CHRNA5, HDAC5, RBBP7, MAP2K6, NFE2L2, KLF2, ASH1L, RAD23A, PSRC1, FGF10, PDGFB, MKI67, ANAPC11, ATP6V0D1, SUMO2, PAAF1, CALCRL, NEK6, GSPT1, TAOK3, DYNLT2B, CUL2,
GRB10, MPV17, WDR20, RTEL1, PLEC, RFXANK, CLK4, INTS2, NDFIP2, TNFSF14, PTCH1, AP1S1, CREB1, SSR1, AGFG1, GPAA1, TESK2, RAP1GAP, SOX6, MACROH2A2, JMJD6, SOD1, RBM22, RCC2, WDR5,
FBXO45, CAMKV, EIF2S1, PKM, OSBPL1A, NR0B2, RPS6KB1, SHC1, ANKRD13B, GNB1, GJC1, BRCA1, SIAH1, PRKG2, TIMELESS, CRK, SACK1D, LOXL2, GADD45B, ROR1, EED, KALRN, ATRX, UBE2D2, LMNA,
PRDX6, GRK4, BECN1, CDC6, CD2AP, MAP3K6, TSSK1B, APPL1, CDK5R1, EEF1E1, TTBK2, CACNB4, PRKCQ, ESPN, PON1, PRM3, SMNDC1, SPRTN, CTSV, RAB3A, CSNK2A1, SPEG, E2F2, PRKDC, NUCLEOLIN,
OBSL1, ASH2L, KIF2C, ANKRD36, NHEJ1, DERL1, MARK2, CDH13, EXOSC4, FGF2, NIM1K, NPAS4, KMT2A, MAD2L2, MNAT1, ARHGAP11A, PSMD7, BTK, TOMM20, PTRHD1, BARD1, NRDC, TGFB2, RUVBL1, BCL2L11,
CASP6, UBE2Q2, FOS, CTPS1, USP17L2, DCLRE1C, NGFR, UBE2D3, ERCC4, DYNC1LI1, RRM1, TACC3, DDX39A, PRKCA, GRB14, CNPPD1, TGIF2, H3-4, GSK3A, FNTA, G2E3, MAP3K11, DYRK1A, NEK10, EZH2,
NDUFS4, FGF7, E2F4, PDGFRA, EPHA2, AP3M1, ACTR3, ANAPC4, ROMO1, UCHL3, H2BC14, TIMM8A, ABRAXAS1, SRP19, SMAD6, DMAP1, H1-7, MAP3K4, NIPBL, CDC5L, PPM1B, CD74, CELSR1, RFC1, CABLES1,
CCND3, DNAJA2, ANKRD52, HMGB2, NR4A2, ASF1B, IPO7, RFC2, DDX42, EMD, CDC40, CSF2, ANKEF1, GRK3, EIF2S2, CEP63, HIPK1, CTCF, POLR2D, NFKBIL1, PDGFA, CKS2, HSPA6, APOA5, SNCAIP,
BRCC3, CSNK1G1, RHOC, MAPKAPK5, NEK4, TIMM9, IL1B, SOD3, RUNX1, NASP, ZW10, HEY2, CDC42, USP45, UBA6, AIP, EPHB4, TBX5, SBK2, HIPK2, HTT, SNCA, ROCK2, PPP1CB, CIAO1,
CDC45, PARP2, GAS2L3, CSK, GABPB1, SMAP1, TAF2, RMI1, LIG1, DERL3, GNA13, TUBB4B, BAZ1B, SENP1, POU6F1, CD27, PLRG1, WDR18, BCL2L1, CDC42BPB, KLK8, HNRNPU, RPS6KA6, PRKCH, SVIL,
ERBB4, EMX1, TRPA1, RCHY1, PYGO2, NEK7, USP16, PSMD2, TBCE, CTNNB1, KIF18A, CIDEA, DBNL, RBM15, H2AC4, MYC, STX3, BSG, DDIAS, MAP3K5, LARP7, TCF19, SMARCC2, SNRPE, ACTB,
ZFHX3, ANP32E, CDK12, ROR2, UBR5, VAPB, TLK1, SPTBN1, NRBP1, MTX1, MRPL18, FEN1, CCNT1, TTF1, CKS1B, SOX2, RPS6KA1, GNAS, GRIN1, DCTN6, WRNIP1, SEC61B, JUN, PHKG1, NMRK2,
TRIM13, FEM1B, MAP4K1, ZGRF1, CHAF1A, SYNCRIP, RPS6KB2, DCAF13, ZIC3, RNF139, GSK3B, POLE, PPP3CA, BORA, FAF1, CREBBP, YWHAQ, PSMC1, ANAPC1, USP7, CCNE1, MAP4K2, GJA3, IGFBP5, BMPR2,
KIF26B, DEDD, PPWD1, HCFC1, NEK2, CCNY, CASP8, NCBP1, BRIX1, RAB1A, TOPBP1, TRRAP, MNDA, SNX5, RFC3, PEX10, STAP1, KATNB1, SIK1, GRWD1, NUP37, OTUB1, CDKL1, RINT1, TADA2A,
NUAK1, THOC6, FIGNL1, HMGA2, PSME3, EIF4A1, FOXA1, SATB2, TCP1, SEPTIN10, VCAM1, RPS6, KIF2B, RAD1, ANKRD24, MAP3K10, ESPNL, ERN1, EYA3, ANKS4B, HNRNPA1, SNRPF, MAPRE1, SLC8A1, THOC1,
METAP2, POTEG, ESCO2, BAZ1A, FANCB, TRAF6, FBXO4, STAM, RAD51, H1-3, DICER1, RNF4, ARF4, CDK7, HSPA5, COPZ1, NEDD1, PHB1, TSG101, AQP1, SCML2, SOD2, TRIB2, SAE1, DNMT1,
TH, FEM1A, STK26, NFKBIE, TP63, MGST1, BRAF, NDC80, SNX9, PSMD4, NSMCE2, POLD1, STAT5B, RNF6, KLHDC3, PTPN3, SRP14, NKX2-6, CDK5, RPS6KA4, MACF1, HPF1, RHOT1, ASB5, NRP1,
TIMM29, RPL19, NUP43, EPB41L5, SMARCA4, PAK3, SMPD3, RAD23B, CEBPA, PRPF4, HOOK3, SEMA3A, NOLC1, CETN2, GART, PEX13, DDR2, KLK6, GNAI3, MATK, PTPRG, TNC, FANCA, NOTCH3, PGGT1B,
CDT1, ZWINT, PRIM1, PLXNA3, SMAD2, USH1G, LHX4, HACE1, PNCK, CCNT2, FLT4, DUSP10, ERCC6L, TXN2, ARID4A, CFL1, FGFR4, NREP, HSPA9, BRIP1, DNAJC9, MIS18BP1, PWP1, MORF4L1, TENT4A,
NABP1, FRG1, NOX5, CCDC8, NHERF4, RNPS1, TLE1, CUL7, RSKR, RAG2, FN1, BTRC, IKBKE, UROS, STAG1, PRKAR2A, NAA10, ANGPT2, ATP7A, SMC1A, TAOK2, POMK, TTN, DPYSL2, TUBG1,
TDP1, CALD1, MCM7, ORC1, BABAM1, GFAP, PPP2R1A, RAD9A, RYK, GINS4, RBM25, PTPN4, SFN, PIM1, XRCC4, TRDMT1, SLC30A5, F3, PAK2, HJURP, TENT4B, NLRP12, HSP90AA1, ELANE, APTX,
DENR, AP3S1, EEF1D, POLR3F, TAF5, ACVR1C, APLP2, UBE2G1, SH2D5, UIMC1, H2BC10, RALB, THUMPD3, PIK3R3, MLH1, ACVR2B, ACIN1, FADS1, MSH6, KIF18B, NUP133, AIFM1, WDR5B, TPCN1, SEH1L,
TRPM6, OTP, GSN, GJA1, MAPT, MCTS1, PIWIL3, C2CD3, RBBP4, LEF1, SNU13, SRSF1, TOR1B, STK32C, SP100, NOL8, PIN1, TAF4, LIFR, CAMKK2, GORASP1, PEMT, ZMIZ1, PRKAA1, CLK2,
RARB, RAD18, SIX1, MST1R, KLHL20, PRKAB1, NDUFA12, PTPN14, ING4, INPP5D, NEDD4, MAP4K5, TRAP1, GGH, SMARCA5, HSP90B1, GPX3, CAMKK1, PDLIM1, AKT2, ERO1A, CCT5, CNR2, AGAP5, DBF4,
PRDX2, GPX1, RET, STK40, UBE2V2, SETDB1, POLR3C, ATP5F1D, CCNC, POLR2B, CDCA5, UBQLN1, FAF2, TAF9, PELI1, USP28, TFRC, PURA, DAPK2, TIA1, BMI1, SOCS3, DUSP1, RECQL4, CDK4,
HDGF, MVD, NEK1, PAX7, FGFR2, AURKA, REPS1, EME1, TRIM28, GSKIP, SUZ12, CCDC88A, METTL13, RIOK2, PTGES3, CUL5, PSMG2, ULK1, NUF2, PKN1, CDK3, PRKACA, HMBS, SRP54, GMNN,
STK33, STK17A, NPC1, NPM1, MDM4, ETV5, GLRX2, CHAF1B, COPS4, DNMT3B, CDCA7, PPP1R2, RCC1, BCCIP, H2BC11, PAK4, TGS1, CSN2, TNNC1, MAPK1, STK38, ENO1, LCK, COPB2, SPC24,
STK16, TNNI3, SRI, SLC25A13, NUDT21, GPSM2, PPP1R12B, HERC2, ECT2, MSX2, PRKAA2, DCAF10, EPHA4, ACAP2, STK39, SYK, WDR33, PSMD3, WDR3, ATXN3, ACVR1, NOL10, RAB4A, PRKAR2B, MCM6,
MLX, PRP4K, CACNB2, RNF2, AP1S2, USP14, OXT, CETN1, STRADB, KIF20B, SOCS1, ILK, STX7, UBA1, YWHAG, TERF2, ACVRL1, RIPK4, CUL9, CBX3, NCAPG, IGFBP3, ARNT, EXOSC3, AP2M1,
BTG2, KRIT1, ANKRD2, ATG4C, VIM, BTG1, SMARCAD1, ANAPC10, NEU2, RAB6C, TGFB1, PSMD12, PPP2R5C, CERT1, ILF2, EDC3, RTN4, ANKRD13C, TOMM34, ORC2, NOTCH2, UBE2K, RPL27A, BTG3, RTN4RL2,
FOXO4, CDKN1B, VSX2, PRDM6, TAF9B, ITPR3, GUCY2C, TNFAIP1, MRPL39, DDX23, EIF2D, PINK1, TFAP4, MAP4, TFAM, RXRA, PSMA1, MAST3, SLIRP, POLE3, CCNA2, CSNK1G3, CBX5, HTRA2, OPA1,
XRCC2, TP53, PLEKHA1, VRK2, DDX11, MYLK4, SNRPB2, IGF1, ANKS1B, NKX2-1, SMAD3, BARHL2, NUP160, PLS3, COPS5, UBR1, HDAC4, HDAC9, ASNS, CXCR1, REXO5, SPECC1L, PDIK1L, SUN1, DCAF12,
GCLM, CUX1, POLR2A, SNRPD2, PDPK2P, CDK17, GAPVD1, EPS8, YWHAB, CDKN1A, RBPMS, MACROH2A1, MAP2K7, AKT3, CCNYL3, SOX8, CDH4, PHKG2, PELO, GNAQ, SBK1, PPP1R27, RFWD3, RPS6KA2, TGFB3,
TEC, FBXO31, ATP23, WDR1, MCM10, PSMA3, MAP3K12, TP53BP2, GNA11, IFI16, MAST1, LSG1, GADD45A, HSD17B10, CSNK1A1L, DYNC1I2, TRIP13, GRK1, ULK2, SORT1, CDK8, POLR2E, BRSK2, HACD3, H2AC11,
EPN1, HERPUD1, STYK1, POU5F1, TBL3, STK38L, KPNA6, POLR2H, MUSK, ASF1A, TTL, PSMB6, POLD2, RAD54B, GPAM, LMX1B, PPP1R16B, LARP4, STK32B, HTR1D, ZNF354A, LAMB2, TNFSF15, CREM, TNKS2,
ENY2, NUP62, ANKLE1, CDC123, GATA4, FKBP1B, POLA1, PRKD1, ARRB2, PSEN1, CANX, GNAI1, SH2B2, TNF, SERPINH1, SCAP, PPP1R13B, CCNB1IP1, NES, EIF4A3, MORC3, AKT1, SCYL2, PASK, TRIM37,
DNAJC2, PSMD8, MEF2C, EIF5A, POP7, PRIM2, NEDD4L, ASB16, DCLRE1B, RALA, PFKFB1, KRT19, TMEM165, BIRC2, EPO, FOXM1, MSX1, ACVR1B, BCS1L, FGR, SOX9, PPARG, HSPB1, KSR1, BLM,
LSM3, TTF2, CDC42BPG, PRKCI, NUP35, UHRF2, MYO3B, CDC34, ACVR2A, INVS, PSMB5, PSMA2, ROCK1, PTPN11, DNAJA3, SMC6, PSME1, IRAK4, GOLGA2, TLR7, DUOX2, FLVCR1, TPR, NEK9, PABPN1,
RAB8B, CDK11B, POLA2, INTS3, PROX1, CIITA, CDK6, MOS, H1-9P, UHRF1, ERCC2, RBMX2, MARK4, RDM1, WNK3, TRAF7, SP1, NOTCH4, PSMA8, PTPN18, MAPK8, CDH1, PSMB1, CUL1, NOX4,
DLG1, DYRK1B, NPY5R, CAT, PPIH, HELLS, CDK10, ANAPC2, ILF3, AKAP1, TGFBR2, EPHA7, MDC1, PSMD14, CDKN2D, CIDEB, NUP155, UQCRC1, CTH, HSPA8, USP32, CDK2, MRPL17, BAG3, CHUK,
ATF6, MCM2, RGCC, KIT, CDC37, PRKCG, USP39, SMARCE1, MSI2, NONO, STMN1, DLG5, UFD1, KITLG, THBD, MAP3K21, NRG1, ORC5, ANKRD28, SGK3, TBL1X, MPO, TDG, RAC2, ESR1,
CRYGD, HOMER1, INPPL1, XIRP1, MBP, TIE1, CDC16, SOX18, AANAT, PITPNM1, PIM3, ANAPC5, PRPF31, CASP8AP2, SMG5, MRPL47, ORC6, FEM1C, HIPK4, CAMK2G, TRAPPC4, B2M, MAPK9, UBE2E3, SERBP1,
HDAC1, UBE2S, CDC20, MAPK6, PKN2, RAB38, DLGAP5, TOP2A, E2F7, MAP4K3, BAX, OLR1, BMPR1B, KCNH1, CSRP2, H2AZ1, HTATSF1, UCHL5, TAF1, RAD54L, HNRNPC, CDK15, NPM2, MMS19, HDAC2,
GINS1, POLH, HNRNPAB, WDR70, RELB, ING5, G6PD, SIK2, STK11, CLIC4, PRDX3, CCNB2, IRS2, KRAS, YWHAH, GIPC1, BMP2, SCFD1, MAP2K4, ADNP, NDUFV2, GUF1, RAD50, TNPO1, RAD51AP1,
SASS6, PTK2B, PTPRN, PXDNL, AQP2, UBE2I, KAT5, AKTIP, HORMAD2, HSPA4, JAK3, YWHAE, H1-4, MAGI1, MDM2, STAG2, RAP1A, SOCS5, PBK, CDC7, MIXL1, INSR, DAZAP1, MRE11, MAP3K2,
FGF9, RBCK1, CCL2, GEN1, MAP3K7, AATF, FYN, TSC2, PSMA4, CDC27, ITPR1, INTS13, SFPQ, BMPR1A, DKC1, TYMS, PTPRM, LGALS1, LPO, GRK7, SRSF3, BRCA2, TAF6, PIF1, ATF1,
FGFR1, MTMR2, MIB2, FKBP1A, ERCC1, APC, RAD51D, FBXW7, UBE2W, GTF2H3, APOA4, HMGB1, PIK3R4, MTF1, AMPH, ATAD2, HINFP, ANK3, LZTS1, CHORDC1, THOC3, DHFR, GTSE1, H2AZ2, RAD21,
ACADVL, RPL23, MYT1, DCAF7, NUDT12, POTEF, PSMB9, SRP9, HSPE1, HSPH1, INCENP, KPNA1, PKN3, FZR1, NUP42, BRSK1, NOS3, GTF2B, MAPKAPK3, GRIN2B, EYA2, ALYREF, RPA1, RPGRIP1L, GNB3,
SCYL3, PRPF19, RBPJ, CTR9, TWNK, PLK1, SMO, ATM, EPHX1, TMEM161A, TIPIN, KMT2E, PYCR1, GNB2, HSP90AB1, SEC31A, H1-10, CDK18, MARCKS, CASK, NCAPD3, RB1, SOCS6, NCBP2, PRDX1,
MAEL, H3-5, POLD3, SENP2, TICRR, UBXN1, TIMM10, LYAR, HLX, CDK1, TAF3, SKA2, ANKRD49, RAB18, RRAGC, CDC73, DCLK2, FBXW4, PSMC6, HAAO, AP1B1, ITSN1, PEX1, SMC4, NEDD8,
UBE2C, SLC11A2, OGG1, H2BC15, KCTD10, DEPDC1B, DUSP3, HECTD1, POLQ, AEN, PSMA7, HIPK3, BAIAP2, ZDHHC13, GABPB2, UBE2T, PAK5, DSCC1, WDR48, SIRT1, ANKRD50, LUC7L, KNTC1, DCAF6, NUP205,
TXNL4A, NFKBIB, EIF4E, PARG, DR1, ANKIB1, PSMB10, ITGA4, CASKIN1, CSNK1A1, PXDN, FKBP5, CCND1, MAPK11, IGF2R, DCC, GRPEL2, LCAT, LIMS1, MASTL, ALK, AGGF1, RBMS1, DGKZ, PRKX,
ALPK3, NUAK2, POTEE, UBC, CSNK1D, LYN, KIF3A, STRAP, POT1, ANKRD34A, TAF5L, ERLEC1, CCND2, H2AC21, NR4A3, NCK1, GPX4, FGFR3, PSMD6, PBRM1, RIMS1, DDB1, H3C1, NBN, STX18,
IL10, SNRPD1, CTDSPL2, CBX1, ZWILCH, SEPTIN2, IRAK1, CHEK1, HNF1B, NCAPG2, AGAP6, STUB1, ARHGAP19, CUL4B, CCNB1, EXO1, PAICS, GEMIN5, MELK, H2BC13, CDKN3, BAG5, SOCS4, FLNA, RASA1,
PHLDA3, COPG2, BCL6, ULK3, XRCC1, CCNF, PPP2CB, ANKK1, HOXA13, PTMA, TRIB3, PRKD2, THOC5, H2AC14, SPP1, CDK14, PFDN1, RAD17, AURKC, RAB5C, FANCI, AFAP1L2, ADAMTS19, GIN1, GINS2,
CSRP3, CSTF1, CDK13, COQ7, SNX2, TWIST1, DAPK1, H2BC5, CACYBP, NAA35, CTCFL, YES1, PLAG1, PMS1, MCM8, IL3, CCNL2, SUPV3L1, WDR62, GNAI2, EPHA8, NUTF2, WDTC1, SUGT1, RIPK2,
PPFIA4, TGFBR1, PSMB2, TSR1, PSMG1, PSMB3, CIZ1, RIPK3, FXN, AGAP1, CD28, H1-6, ELAVL1, DCUN1D5, HNRNPA3, PES1, FLT1, PCNA, SRPRB, CAPN10, PSMC3IP, PSMD13, TRAIP, TOMM22, KIN,
MYO16, NUP210, MADD, RNASEH2B, GRIN3A, PMS2, UCHL1, RPS27L, PLAU, ABRA, RAB5A, DLAT, NLK, NOP2, L3MBTL1, EPHA5, PCBP1, GRK5, CXADR, FOXG1, H3-3A, BCL2, TNK2, CAMTA1, CAMK2B,
CENPF, WRN, UBR7, CDC14B, MND1, RBP4, VRK3, SNX17, MARK3, VTI1A, UNC13D, KIF2A, NCK2, DUT, IQGAP3, TSC1, STMN2, PTPRU, STK25, STAT3, MSH2, ANKRD37, CSTF2, MYBL2, CASP3,
LRRK2, CCNO, WWTR1, AKAP8, ATIC, PKMYT1, AIPL1, JAK2, H2AX, RPA2, PRKCD, UBE2L3, ANP32A, CHEK2, CRTAM, MCM5, ANKRD27, STK35, HAT1, RFC4, ZBTB16, NUDT1, RNASEH2A, LYST, PIM2,
NDUFS8, RBM38, SIRT2, HASPIN, BCL3, BABAM2, NTRK3, CDCA7L, PIAS1, MMP14, PPIL2, YWHAZ, NFKB1, TUBB, KPNA4, SH3GLB1, SMC3, PRKCZ, PTPN1, WDR83, MAP1B, MNT, PLK2, ERH, ATG16L1,
CDO1, PSME2, PSMD10, TTK, ASB4, LATS1, PICALM, MTPN, F7, DGCR8, NEDD9, CDON, PRKY, KDM4A, RSF1, STK17B, UBE2D1, AGER, IL16, CCNK, BUB1, ATP5PD, CDKN2A, MCM3, CHFR,
BMP10, H1-0, PIAS2, STAT5A, NUDCD2, MYOD1, NRARP, PSMC2, SGK2, NUSAP1, PXN, PXK, LSM8, NUDC, ANKRD61, TSPYL2, ENG, POTEJ, UBE3A, RPS15, EIF2B5, ACTL6A, PIK3R2, EP300, NPLOC4,
ATR, DTL, NSFL1C, WDHD1, PSMB8, PDCD4, DEK, AAAS, HSPA2, ZRANB2, DHRS2, TSSK6, CSNK1G2, BOC, TIMM17A, E2F5, GTF2H1, XPO1, TOP2B, CDKN2C, TBCK, SNX27, VRK1, COPB1, TPM1,
PSMA6, STK24, YEATS4, SRRT, MAP3K1, NXT1, EPHB3, NTHL1, IL7, GRPEL1, BAHD1, PSMC3, SIX4, NDEL1, SPDYA, RCOR1, GLE1, UBE2V1, NFKBIA, EGF, DFFB, KIAA0753, CCNB3, CSE1L, SUV39H2,
NCKIPSD, ABL1, TTBK1, ESPL1, TBC1D31, DEPDC1, STK31, FOXO1, THOC2, TTC5, DCLRE1A, SRSF6, PSEN2, CAMK2A, CNOT7, TRIAP1, BARX2, CCT4, NTN1, NEK5, OPRD1, YOD1, RPS3, NSD1, EXOSC10,
PPP1R13L, HDAC6, PAFAH1B1, CEP57, TCF3, RAE1, BUD13, GTPBP4, CCNA1, ATRN, RFC5, RSRC1, TAF1L, GSTCD, HNRNPD, TBP, GIT2, RAB5B, RAC1, CBL, MAD2L1, HRAS, CBY1, H2BC3, TNIK,
PRKD3, SRSF10, KIF11, PSMD9, SRBD1, EFCAB7, RAC3, CENPS, GRB2, SMG7, GOPC, IFNG, VKORC1, PSMC4, H3C13, FBXO43, RHOA, NTRK1, RAI14, HNRNPK, SELENOS, TARS1, MTOR, ASB10, PKIG,
LMNB2, DYRK4, SNTA1, FOXN3, GNAZ, ANK1, CCNQ, XPO7, POLDIP3, CCT7, STAT1, CCNYL1, SPINK5, NME1, ANKMY2, NEK8, USP1, UQCRFS1, ATG3, MGMT, DCAF1, KDR, TAF8, ISLR2, SKIC8,
GLI3, GML, FRS2, PRNP, BCOR, ASB15, TBL1XR1, EPX, LLGL2, GNB5, ATAD5, POM121, FBXW11, SRSF9, H2AC12, KANK2, CD8A, MYH9, SHPRH, E2F1, CETN3, KIF20A, DYRK2, KCND3, PRC1,
PKDCC, STAU1, IL1A, CNTD1, CUTA, ABL2, TAF11, CDCA2, WDFY1, SH3D19, USP10, PTRH2, ESCO1, PEBP1, MAPK3, ALB, PTEN, H2AC25, SBK3, TIPARP, CDC42BPA, KARS1, SAMHD1, COG7, MAP2K3,
TLK2, SYMPK, PDGFRB, USP22, KIF4A, SPAST, TOP1, GTF2H2, CCNG2, EIF2AK4, CENPO, MEN1, HHEX, DNA2, CD44, CDC25C, CDK20, RPS6KC1, PML, SPAG5, REPS2, UQCC2, DAZL, EIF4E2, RBM28,
RNF168, MCM4, PSMB7, USP19, RLIM, PRKACG, FKBP3, PRM2, POC1A, USP2, ZNF384, NUDT4, PCBP2, STAT6, NABP2, FOXC1, CDKL2, ANKRD44, RAB27A, SRC, RPS6KA3, BUB3, TANC2, KIF22, NEK11,
CRKL, USP36, H1-1, IGF1R, IL12B, LEO1, SUPT16H, PRKG1, ANXA3, LIN9, SLK, LIMK1, CDK11A, PAN2, KPNB1, MYL2, THOC7, H2BC12, RIOK1, HMGB3, VCP, NCAPH, MIB1, NSD2, RAB11A,
HIRA, SKP2, EIF4EBP1, E2F8, TEX14, ACTC1, EML4, PAK1, WDSUB1, CAMK1, CSNK1E, DCTN1, KIF4B, ASB14, CCNE2, MAGOH, WDR43, DDX39B, MTX3, RHOQ, PPP3R1, EIF2AK2, DUSP6, SEPHS1, RSL1D1,
HDAC3, SLC25A24, IPO11, NEIL3, MINK1, CHRNB2, EGFR, PTK6, RBL1, RTKN, CPAP, UBE2G2, RAF1, PPP2R1B, AMFR, SMAD4, GNB4, LRRK1, LMNB1, RASSF1, PSMD1, CCAR1, SNRPD3, NAP1L1, CCNJ,
CAMK4, TP53RK, SMC2, SKA1, SMU1, UBE2J2, MBNL3, MAP3K8, ZFYVE9, SPC25, MAP3K9, PDGFC, GINS3, LATS2, DUSP16, TAGLN2, NAP1L4, STAMBP, APP, G3BP2, MAP3K13, MMP3, ASB6, RHOB, RAP2A,
SNW1, TOMM40, RBM45, UBE2A, ARIH2, DNAJC1, CCT6A, SORBS1, XYLT1, ERN2, ANAPC7, CIT, H1-2, RBM7, NRCAM, PTPRH, EZR, BAP1, ITK, F2, ASPM, AURKB, LONP1, CHMP1A, AXL,
ADAM9, CDC23, GAK, MAST2, NSMCE1, NET1, PPP1R12A, ACBD6, RUNX2, KPNA2, HTR1B, CPS1, JUP, PRMT5, CAMK1G, HIF1A, HMGXB4, IPO5, SLF1, RRM2, SNRPC, MAPK14, FANCM, SART1, GATA2,
VCAN, TPO, MAS1, SGO2, SRMS, TNK1, RPL24, MAPKAPK2, TSSK3, IBTK, SMAD1, PA2G4, LCP1, CHRNB4, SOCS2, ATRIP, PSMC5, ULK4, TNFRSF4, RANBP1, RBBP8, JAK1, ERBB2, SLC30A9, RBM14,
RBX1, GLI2, ATG5, CILK1, CEP135, PHIP, SUMO4, MAPK4, DSCAM, PLA2G6, HMGA1, TIPRL, HGF, SLC25A37, DCLK3, UBE2N, MBD4, XRCC6, CIAPIN1, LSM5, SSRP1, AAK1, DAB2, DERL2, GTF2H4,
HCLS1, SIN3A, MESP1, MAD1L1, DCTPP1, KIFC1, IGSF10, FER, ADRB2, PARP1, H2AC6, CAB39, CLK3, PTPN2, PPM1G, PDPK1, ANLN, TBX3, PPP1CA, NF1, STRADA, LBR, GNAT3, H2BC9, AIFM2,
LHX1, KIF23, ANKFY1, WDR12, TNNI3K, SPDL1, MAP3K20, PTPRK, USP15, H2BW2, WEE2, GPANK1, EHMT1, SEMA4F, MSTN, RECQL, ADH6, PRKCB, MAP4K4, MYLK2, DMPK, FBXO5, WDR77, DUOX1, RNF8,
KATNA1, PALS2, CUL3, RAN, MYH4, TPX2, GSS, RELA, TEX30, SEC13, RIOK3, EEF2K, SIK3, EDEM3, MLKL, IGFBP1, TERF1, HSPD1, ANKRD55, PHAX, MAP2K1, SMURF1, PRKCE, UPF1, MAP3K19,
TONSL, CAMK2D, COL1A1, PTK2, CDC25A, S100A11, NEK3, SRPK2, PRKAR1A, ASCC3, EIF3B, PLK4, EPHA3, SEC61G, SET, INTS7, RBM19, PTPRE, ANKRD54, TCF7L2, STK3, ANK2, ARFIP1, DCAF5, PHF5A,
OXR1, ANKRD26, KIF15, ATP6V0E1, MAGOHB, CYP11A1, ZAP70, EMSY, CDC25B, STK36, EIF2AK1, CEP72, NRAS, DYRK3, ARX, ERCC3, AREG, MTBP, TRAF2, CDKL3, DNER, HORMAD1, PLCG2, SOX15, BMP4,
RNF5, TP73, WDR76, PLD2, EYA1, OXSR1, DNM2, CRIPTO, ANKLE2, HNRNPA2B1, RBBP6, POTEI, PKIA, ABTB2, RIPK1, DHX9, TMOD1, LMTK2, ASB7, SNX1, POLR2G, AP3B1, NAE1, MAP2K2, SNIP1,
MOK, RBM8A, WDR4, FRK, UBE2E1, CNOT8, EFTUD2, UHMK1, CDK5R2, CALR, PTTG1, SRSF2, PEX7, OGA, TP53BP1, NF2, ATP7B, MAP3K3, IL3RA, NGF, TFDP1, UBD, RABL3, HUS1, SKP1,
FOXC2, ASZ1, NOP58, PSMA5, GLI1, ATG7, USP5, YBX3, SUMO3, FKBP4, SRPK1, TGFBR3, SMARCC1, H1-5, TIMM44, CDK16, ITGB1BP2, MCM3AP, NOTCH1, MAD2L1BP, CCDC14, CEP55, STAR, NUP107, PSMB4,
ARL1, PRKACB, KNL1, E2F3, SNRNP40, PPP1R16A, CDK9, DOCK7, PRKAR1B, HP1BP3, ERBB3, PSKH2, H2BC17, TSSK4, HOMER3, AR, VBP1, STK4, EPHA10, GIPR, SPRY2, GRK2, AGAP7P, SOX17, MIF,
PPP1CC, ACAP1, PLA2G1B, CHTF18, POLR2F, ERI2, PITX1, BUB1B, MORF4L2, CSNK2A2, RAB14, DNAJA1, F2R, H4C16, TNKS, BMS1, TPRKB, ICMT, BLMH, CCP110, GTF2F2, ANKRD66, TMX1, VTA1, PAK6,
WEE1, KIDINS220, GNAO1, PPP2CA, SAR1B, MAPK12, POC1B, WAPL, INS, SRP72, IKBKB, CHD1L, XRCC3, RNF180, RHOG, PSMD11, ITGA2, PPAT, SUMO1, STAM2, EPHB2, BOP1, MEOX2, KIF14, DNAJC19,
NKX2-5, CCNI, PSMD5, ORC4, EPHA1, DAXX, RAB26, CLSPN, THRA, GRK6, OBI1, MUS81, FBXO6, MAPK15, SHH, HUWE1, SSBP1, CAMK1D, SQSTM1, SNRPB, KMT5A, PPP5C, BMAL1, TSSK2, EIF2AK3,
SUV39H1, NCAPD2, KRT18, MYB, CSNK2B, UTP15, SAR1A, ZNHIT1, SEMA3F, ATP2A2, XRCC5, MAX, ASB3, ALS2, TRIB1, PTPRA, IPO9, CARD8, SRCIN1, ANKRD65, KHDRBS1, AXIN1, RUVBL2, FYB1, RERE,
PPP1R15A, NCAPH2, NOG, EPAS1, CNTF, LIMK2, CSNK2A3, FANCC, MAP2K5, PRRX1, CDKN2B, BMX, AFP, NIFK, CCNH, CAND1, CENPA, CUL4A, ANP32B, FANCG, SEC61A1, TOP1MT, GADD45G, HSPA1L, RPS6KA5,
TRIM9, HOXC11, HNRNPA1L2, ING3, RPS15A, SUPT6H, SNRPG, CABLES2, AK4, DAPK3, GLO1
